L-leucine transmembrane transporter activity
Homo sapiens, Gene Ontology annotations

Enables the transfer of L-leucine from one side of a membrane to the other. L-leucine is 2-amino-4-methylpentanoic acid.

Identifier: GO:0015190
Parent terms: is a neutral L-amino acid transmembrane transporter activity; is a L-amino acid transmembrane transporter activity; is a branched-chain amino acid transmembrane transporter activity
Aspect: molecular function
Evidence codes: IDA direct assay; IEA electronic annotation; IGI genetic interaction; IMP mutant phenotype; ISS sequence or structural similarity

Genes annotated directly (7):
- SLC38A9 (solute carrier family 38 member 9): enables, IDA PMID:29053970
- SLC3A2 (solute carrier family 3 member 2): enables, IGI with SLC7A8 (part of L-leucine import across plasma membrane) PMID:10391915
- SLC43A1 (solute carrier family 43 member 1): enables, IDA PMID:12930836; ISS; IEA
- SLC43A2 (solute carrier family 43 member 2): enables, IDA PMID:15659399; IEA
- SLC7A4 (solute carrier family 7 member 4): enables, IDA PMID:41904136
- SLC7A5 (solute carrier family 7 member 5): enables, IDA (has target start location external side of plasma membrane; has target end location cytoplasmic side of plasma membrane; part of L-leucine import across plasma membrane) PMID:19075510; IMP (occurs in T cell; has target start location external side of plasma membrane; has target end location cytoplasmic side of plasma membrane; part of L-leucine import across plasma membrane) PMID:24038088; IDA PMID:30867591
- SLC7A8 (solute carrier family 7 member 8): enables, IGI with SLC3A2 (part of L-leucine import across plasma membrane) PMID:10391915; IDA (has target start location external side of plasma membrane; has target end location cytoplasmic side of plasma membrane; part of L-leucine import across plasma membrane) PMID:19075510
